Phenotype: normal growth on amphotericin B
Species: Schizosaccharomyces pombe
Database: PomBase single-locus phenotype annotations
Description: A phenotype in which vegetative cell population growth is normal (i.e. indistinguishable from wild type) in a medium containing amphotericin B.
Identifier: FYPO:0000980
Synonyms: normal cell population growth on amphotericin B; normal vegetative cell population growth on amphotericin B
Parent terms: is a normal vegetative cell population growth

Genes whose perturbation gives this phenotype (19):
- pvg5 (Golgi 4,6-pyruvylated galactose (PvGal) residue biosynthesis protein Pvg5): pvg5delta (deletion, cell growth assay) PMID:23738021
- arp42 (SWI/SNF and RSC complex subunit Arp42): arp42delta (deletion, cell growth assay) PMID:23738021
- rpl3202 (60S ribosomal protein eL32): rpl3202delta (deletion, cell growth assay) PMID:23738021
- abo1 (ATPase histone chaperone Abo1): abo1delta (deletion, cell growth assay) PMID:23738021
- phb1 (prohibitin Phb1): phb1+ (wild_type, Overexpression, cell growth assay) PMID:30181366
- ltc1 (sterol transfer protein Ltc1): ltc1-TMdelta (partial_amino_acid_deletion, Overexpression, cell growth assay) PMID:32320462
- mlo3 (RNA-binding protein Mlo3): mlo3delta (deletion, cell growth assay) PMID:23738021
- pck1 (protein kinase C (PKC)-like Pck1): pck1delta (deletion, cell growth assay) PMID:23738021
- ada2 (SAGA complex subunit Ada2): ada2delta (deletion, cell growth assay) PMID:23738021
- med18 (mediator complex subunit Med18): med18delta (deletion, cell growth assay) PMID:23738021
- rga7 (Rho-type GTPase-activating protein Rga7): rga7delta (deletion, cell growth assay) PMID:23738021
- bfr1 (plasma membrane brefeldin A efflux transporter Bfr1): bfr1+ (wild_type, Overexpression, cell growth assay) PMID:7646493
- mde10 (ADAM family peptidase Mde10): mde10delta (deletion, cell growth assay) PMID:23738021
- rrp7 (rRNA processing protein Rrp7): rrp7delta (deletion, cell growth assay) PMID:23738021
- myo1 (myosin I myo1): myo1delta (deletion, cell growth assay) PMID:23738021
- exo2 (exonuclease II Exo2): exo2delta (deletion, cell growth assay) PMID:23738021
- yox1 (MBF complex corepressor Yox1): yox1delta (deletion, cell growth assay) PMID:23738021
- yam8 (plasma membrane stretch-activated calcium ion channel Yam8): yam8delta (deletion, cell growth assay) PMID:23738021
- hrp3 (CHD family chromatin remodeller Hrp3): hrp3delta (deletion, cell growth assay) PMID:23738021
